Gene set: FREM2
Species: Homo sapiens
Database: Enrichr library BioPlex 2017
Set type: proteins that physically interact with the named protein or belong to its complex
Resource: http://bioplex.hms.harvard.edu/

Genes (15):
BMAL2, CTSG, DEFA5, DKKL1, FCGR1A, NXPH2, PCDHGB1, PDGFB, PSG8, RPL28, SCGB1D1, ST8SIA4, TAFA4, XAGE1A, ZBBX
